antenna
Drosophila melanogaster, Alliance of Genome Resources curated wild-type expression

Paired, segmented, jointed, sensory appendage attached to the anterior of the head capsule, between the eyes.

Identifier: FBbt:00004511
Parent terms: is a appendage; is a ventral ectoderm derivative; part of adult antennal segment; part of adult external head
Child terms with annotated genes: segment of antenna (178); adult antennal sense organ (108)

Genes expressed here (92):
- Ir68a (Ionotropic receptor 68a): (adult stage, RT-PCR) PMID:20808886
- Ir93a (Ionotropic receptor 93a): (adult stage, RT-PCR) PMID:20808886
- Obp56d (Odorant-binding protein 56d): (adult stage, in situ reporter) PMID:11729153
- Cyp4p1 (Cytochrome P450 4p1): (adult stage, RNA in situ) PMID:34654888
- pHCl-1 (pH-sensitive chloride channel 1): (adult stage, northern) PMID:12390512
- TkR99D (Tachykinin-like receptor at 99D): (adult stage, RT-PCR) PMID:19625621
- fz (frizzled): (adult stage, in situ reporter) PMID:7555705
- GABA-B-R2 (metabotropic GABA-B receptor subtype 2): (adult stage, immunohistochemistry) PMID:18667158
- fj (four-jointed): (adult stage, in situ reporter) PMID:7555705
- Cyp6d5 (Cytochrome P450 6d5): (adult stage, RNA in situ) PMID:34654888
- ppk (pickpocket): (adult stage, in situ reporter) PMID:19249273
- Gprk2 (G protein-coupled receptor kinase 2): (adult stage, RT-PCR) PMID:18499458; (adult stage, immunohistochemistry) PMID:18499458
- Dhc1 (Dynein heavy chain 1): (adult stage, RT-PCR) PMID:30774648
- CYLD (Cylindromatosis): (adult stage, immunohistochemistry) PMID:17553907
- Or23a (Odorant receptor 23a): (adult stage, in situ reporter) PMID:15066266; (adult stage, in situ reporter) PMID:10943836
- Or22b (Odorant receptor 22b): (adult stage, RNA in situ) PMID:12628173; (adult stage, immunohistochemistry) PMID:12628173; 1 more
- tipE (temperature-induced paralytic E): (adult stage, northern) PMID:7789768
- mir-310 (mir-310 stem loop): (adult stage, in situ reporter) PMID:20615957
- CG6927 (uncharacterized protein): (adult stage, northern) PMID:12390512
- SLC5A11 (Sodium/solute co-transporter-like 5A11): (adult stage, in situ reporter) PMID:23542692
- Snmp1 (Sensory neuron membrane protein 1): (adult stage, RNA in situ) PMID:17943085; (adult stage, immunohistochemistry) PMID:17943085; 1 more
- ftz-f1 (ftz transcription factor 1): (pharate adult stage P14, immunohistochemistry) PMID:24611773
- dpy (dumpy): (pupal stage P5, in situ reporter) PMID:26190146
- Galphaq (G protein alpha subunit q): (pharate adult stage P14, immunohistochemistry) PMID:18448651; (pupal stage P7, in situ reporter) PMID:18448651; 37 more
- Dll (Distal-less): (embryonic stage, in situ reporter) PMID:1358457; (adult stage, in situ reporter) PMID:9303541; 2 more
- Orco (Odorant receptor co-receptor): (adult stage, immunohistochemistry) PMID:17943085; (adult stage, RT-PCR) PMID:20808886; 5 more
- Eip93F (Ecdysone-induced protein 93F): (pupal stage P7, immunohistochemistry) PMID:22308414
- fru (fruitless): (adult stage, in situ reporter) PMID:19249273
- Gr28b (Gustatory receptor 28b): (adult stage, RT-PCR) PMID:23925112
- scrib (scribble): (adult stage, immunohistochemistry) PMID:12930751
- Obp84a (Odorant-binding protein 84a): (adult stage, in situ reporter) PMID:11729153
- elav (embryonic lethal abnormal vision): (adult stage, immunohistochemistry) PMID:1716300
- cry (cryptochrome): (adult stage, RT-PCR) PMID:10063806
- Root (Rootletin): (adult stage, western) PMID:26483560
- Obp69a (Odorant-binding protein 69a): (adult stage, in situ reporter) PMID:11729153
- Or67b (Odorant receptor 67b): (adult stage, in situ reporter) PMID:15882644
- cta (concertina): (adult stage, RT-PCR) PMID:20357107
- Itpr (Inositol 1,4,5,-trisphosphate receptor): (adult stage, protein expression) PMID:1338312; (adult stage, northern) PMID:1338312
- Galphas (G protein alpha subunit s): (adult stage, RT-PCR) PMID:20357107
- Or47b (Odorant receptor 47b): (adult stage, in situ reporter) PMID:10943836; (adult stage, in situ reporter) PMID:12553914; 5 more
- Or22a (Odorant receptor 22a): (adult stage, RNA in situ) PMID:12628173; (adult stage, in situ reporter) PMID:15066266; 7 more
- ChAT (Choline acetyltransferase): (adult stage, in situ reporter) PMID:1374460; (adult stage, in situ reporter) PMID:18803813
- Cpr (Cytochrome P450 reductase): (adult stage, northern) PMID:9168130
- psidin (phagocyte signaling impaired): (pharate adult stage P8, RNA in situ) PMID:23152593; (pupal stage P7, RNA in situ) PMID:23152593; 1 more
- tim (timeless): (adult stage, in situ reporter) PMID:10842219
- Or67d (Odorant receptor 67d): (adult stage, RNA in situ) PMID:17943085
- Obp28a (Odorant-binding protein 28a): (adult stage, in situ reporter) PMID:11729153
- Obp56c (Odorant-binding protein 56c): (adult stage, in situ reporter) PMID:11729153
- blanks (blanks): (adult stage, RT-PCR) PMID:21912621
- Cbp53E (Calbindin 53E): (adult stage, RNA in situ) PMID:8478695; (adult stage, immunohistochemistry) PMID:8478695
- Obp57b (Odorant-binding protein 57b): (adult stage, in situ reporter) PMID:11729153
- Gr21a (Gustatory receptor 21a): (adult stage, in situ reporter) PMID:11257221; (adult stage, in situ reporter) PMID:15372051
- lush (lush): (adult stage, in situ reporter) PMID:11729153; (adult stage, immunohistochemistry) PMID:17943085; 1 more
- Obp99b (Odorant-binding protein 99b): (adult stage, in situ reporter) PMID:11729153
- OS9 (Olfactory-specific 9): (adult stage, western) PMID:8021646; (adult stage, northern) PMID:8021646
- geko (geko): (pharate adult stage P15(ii), in situ reporter) PMID:10992166; (adult stage, RT-PCR) PMID:10992166
- Cp110 (Centriolar coiled coil protein 110kDa): (pupal stage, western) PMID:24297749
- to (takeout): (adult stage, RNA in situ) PMID:12435630; (adult stage, in situ reporter) PMID:12435630
- Rbp9 (RNA-binding protein 9): (adult stage, western) PMID:7680064
- ap (apterous): (adult stage, in situ reporter) PMID:10051612
- Obp56e (Odorant-binding protein 56e): (adult stage, in situ reporter) PMID:11729153
- Ir75d (Ionotropic receptor 75d): (adult stage, RT-PCR) PMID:20808886
- Amt (Ammonium transporter): (adult stage, RT-PCR) PMID:25412082
- Galphao (G protein alpha subunit o): (adult stage, RT-PCR) PMID:20357107
- z (zeste): (pharate adult stage, northern) PMID:2853686
- Galphaf (G protein alpha subunit f): (adult stage, RT-PCR) PMID:20357107
- per (period): (adult stage, in situ reporter) PMID:10842219
- Obp83b (Odorant-binding protein 83b): (adult stage, in situ reporter) PMID:11729153
- btd (buttonhead): (adult stage, in situ reporter) PMID:14561634
- Dnah3 (dynein, axonemal, heavy chain 3): (adult stage, RT-PCR) PMID:30774648
- Ac3 (Adenylate cyclase 3): (adult stage, western) PMID:10656970
- sNPF-R (short neuropeptide F receptor): (adult stage, northern) PMID:12887405
- eyg (eyegone): (adult stage, in situ reporter) PMID:12900462
- SecCl (Secretory chloride channel): (adult stage, northern) PMID:12390512
- ATP8B (ATPase 8B): (adult stage, transcript expression) PMID:24821794
- anon-64Bf (anon-64Bf): (adult stage, northern) PMID:7789768
- Ir76b (Ionotropic receptor 76b): (adult stage, RT-PCR) PMID:20808886
- pdm3 (pou domain motif 3): (adult stage, RNA in situ) PMID:18614681
- msi (musashi): (adult stage, in situ reporter) PMID:8043282
- Obp19d (Odorant-binding protein 19d): (adult stage, in situ reporter) PMID:11729153
- Galphai (G protein alpha subunit i): (adult stage, RT-PCR) PMID:20357107
- CG3339 (uncharacterized protein): (adult stage, RT-PCR) PMID:30774648
- Obp57a (Odorant-binding protein 57a): (adult stage, in situ reporter) PMID:11729153
- Ir8a (Ionotropic receptor 8a): (adult stage, western) PMID:23804096; (adult stage, RT-PCR) PMID:20808886
- qtc (quick-to-court): (adult stage, RNA in situ) PMID:10747058
- ovo (ovo): (embryonic stage 10, RNA in situ) PMID:7748792
- anon-64Bd (anon-64Bd): (adult stage, northern) PMID:7789768
- Desat1 (Desaturase 1): (adult stage, RT-PCR) PMID:19829381
- Obp57c (Odorant-binding protein 57c): (adult stage, in situ reporter) PMID:11729153
- Obp83a (Odorant-binding protein 83a): (adult stage, in situ reporter) PMID:11729153
- Or47a (Odorant receptor 47a): (adult stage, in situ reporter) PMID:12588847; (adult stage, in situ reporter) PMID:12546818; 2 more
- Ir25a (Ionotropic receptor 25a): (adult stage, RT-PCR) PMID:20808886

Further genes annotated to more specific terms (136):
18w a10 a5 Acsl Alh Antdh Arr2 ato ATP7 Atpalpha bab1 Bmcp brv1 CAP caps cato Cep164 Cep89 CG13133 CG32373 CG8086 CheB42b CheB93a chn crp
Cul2 Cyp4d21 Cyp6w1 D dan danr Dhc93AB Dnaaf3 Dnaaf4 ds dsh dsx Dyrk3 E(spl)m2-BFM Eaat2 eys for Gbeta13F Gbeta5 Gbeta76C Ggamma1 Ggamma30A Gr10a Gr22e Gr63a
Gr68a hth iav ich Ir21a Ir31a Ir40a Ir64a Ir75a Ir75b Ir75c Ir76a Ir84a Ir92a klu l(3)00506 l(3)03076 l(3)10585 l(3)B12-3-31 lncRNA:roX1 lncRNA:roX2 lz mir-263b Mvl nan
neur nompC nrv2 Nup205 Obp19a Obp59a Or10a Or19a Or19b Or2a Or33c Or35a Or42b Or43a Or43b Or49a Or49b Or56a Or59a Or59b Or65a Or67a Or67c Or69a Or82a
Or83c Or85a Or85b Or88a Or92a Or98a Os-C Oseg2 Osi8 pain Pino pros repo Rh3 Rh6 sd sens shg slmb SoxN ss stmA svp Ten-m trp
TrpA1 trpl Tusp twy Ubr3 Ugt35A1 Ugt35B1 unc-4 Wdr92 wtrw yuri
